Organism: Mus musculus
Source: Gene Ontology annotations
Aspect: molecular function
Evidence codes: IBA biological aspect of ancestor; IEA electronic annotation; ISO sequence orthology; ISS sequence or structural similarity

Genes annotated directly (2):
- Ghrh: enables, IBA; ISO; IEA
- Ghrl (ghrelin): enables, IEA; ISS; IBA; ISO

GO term: growth hormone-releasing hormone activity
The action characteristic of growth hormone-releasing hormone, any of a family of peptide hormones that act on the anterior pituitary to stimulate the secretion of growth hormone and exert a trophic effect on the gland.
Identifier: GO:0016608
Synonyms: GHRF activity; GHRH activity
Parent terms: is a hormone activity
